Set: PMC6352980 F2
Species: Homo sapiens
Database: Enrichr library PFOCR Pathways 2023
Study: PMC6352980
Set type: genes read from a pathway figure of a published paper
Resource: https://pfocr.wikipathways.org/

Genes (23):
- APC (APC regulator of Wnt signaling pathway)
- BMP4 (bone morphogenetic protein 4)
- DUSP9 (dual specificity phosphatase 9)
- GSK3B (glycogen synthase kinase 3 beta)
- ID1 (inhibitor of DNA binding 1)
- ID3 (inhibitor of DNA binding 3)
- IL21 (interleukin 21)
- KLF2 (KLF transcription factor 2)
- KLF4 (KLF transcription factor 4)
- LATS1 (large tumor suppressor kinase 1)
- LATS2 (large tumor suppressor kinase 2)
- LIF (LIF interleukin 6 family cytokine)
- LRP5 (LDL receptor related protein 5)
- LRP6 (LDL receptor related protein 6)
- MST1 (macrophage stimulating 1)
- MTOR (mechanistic target of rapamycin kinase)
- SAV1 (salvador family WW domain containing protein 1)
- SMAD1 (SMAD family member 1)
- SMAD2 (SMAD family member 2)
- SMAD4 (SMAD family member 4)
- STAT3 (signal transducer and activator of transcription 3)
- TCF3 (transcription factor 3)
- TSC2 (TSC complex subunit 2)
